# DNA conformation change

Organism: Macaca mulatta
Source: Gene Ontology annotations
Aspect: biological process
Evidence codes: IEA electronic annotation

A cellular process that results in a change in the spatial configuration of a DNA molecule. A conformation change can bend DNA, or alter the, twist, writhe, or linking number of a DNA molecule.

Genes annotated directly (2):
- ABL1 (ABL proto-oncogene 1, non-receptor tyrosine kinase): involved in, IEA
- HHEX (hematopoietically expressed homeobox): involved in, IEA

Further genes annotated to more specific terms (13):
- BLM (BLM RecQ like helicase)
- ERCC3 (ERCC excision repair 3, TFIIH core complex helicase subunit)
- HMGB1 (high mobility group box 1)
- HMGB2 (high mobility group box 2)
- HMGB3 (high mobility group box 3)
- MTERF1 (mitochondrial transcription termination factor 1)
- TOP1 (DNA topoisomerase I)
- TOP1MT (DNA topoisomerase I mitochondrial)
- TOP2A (DNA topoisomerase II alpha)
- TOP2B (DNA topoisomerase II beta)
- TOP3A (DNA topoisomerase III alpha)
- TOP3B (DNA topoisomerase III beta)
- WRN (WRN RecQ like helicase)

Identifier: GO:0071103
Synonyms: DNA conformation modification
Parent terms: is a chromosome organization
Child terms with annotated genes: DNA topological change (8); DNA geometric change (6)
